Organism: Rattus norvegicus
Source: Rat Genome Database disease ontology annotations
Evidence codes: ISO sequence orthology

Genes annotated directly (1):
- Pdgfrb (platelet derived growth factor receptor beta): ISO from ClinVar; ISO from OMIM

Disease: ocular pterygium-digital keloid dysplasia syndrome
A syndrome characterized by aggressive circumferential ingrowth of conjunctiva beginning in early childhood that is resistant to treatment, ultimately covering the cornea and resulting in loss of vision, and digital keloid formation after minor trauma that has material basis in heterozygous mutation in the PDGFRB gene on chromosome 5q32.
Identifier: DOID:0070821
Synonyms: OPDKD
Parent terms: is a autosomal dominant disease; is a syndrome; is a conjunctival disease; is a Keloid
